# beta-thalassemia HBB/LCRB

Organism: Homo sapiens
Source: GenCC gene-disease validity submissions

Genes (1):
- HBB (hemoglobin subunit beta): definitive (semidominant, Ambry Genetics); definitive (autosomal recessive, ClinGen) PMID:1581247 PMID:3683554; strong (autosomal recessive, Labcorp Genetics (formerly Invitae)) PMID:17486503 PMID:20301599; strong (autosomal recessive, PanelApp Australia) PMID:20301599 PMID:29700171

Identifier: MONDO:0013517
